GO term: histone acetyltransferase binding
Species: Macaca mulatta
Database: Gene Ontology annotations
Description: Binding to an histone acetyltransferase.
Identifier: GO:0035035
Synonyms: histone acetylase binding
Parent terms: is a enzyme binding
Aspect: molecular function
Evidence codes: IBA biological aspect of ancestor; IEA electronic annotation

Genes annotated directly (2):
- KANSL1 (KAT8 regulatory NSL complex subunit 1): enables, IBA
- KANSL1L (KAT8 regulatory NSL complex subunit 1 like): enables, IBA

Genes annotated directly: enables, IEA (19):
- STAT1 (signal transducer and activator of transcription 1)
- NR4A3 (nuclear receptor subfamily 4 group A member 3)
- MYOCD (myocardin)
- BCAS3 (BCAS3 microtubule associated cell migration factor)
- SIRT2 (sirtuin 2)
- TAF7 (TATA-box binding protein associated factor 7)
- GLI3 (GLI family zinc finger 3)
- TRIP4 (thyroid hormone receptor interactor 4)
- ECD (ecdysoneless cell cycle regulator)
- PAX6 (paired box 6)
- CITED2 (Cbp/p300 interacting transactivator with Glu/Asp rich carboxy-terminal domain 2)
- TRIM68 (tripartite motif containing 68)
- CEBPB (CCAAT enhancer binding protein beta)
- MEF2A (myocyte enhancer factor 2A)
- MTF1 (metal regulatory transcription factor 1)
- PCNA (proliferating cell nuclear antigen)
- EGR1 (early growth response 1)
- ZBTB7A (zinc finger and BTB domain containing 7A)
- FOXP3 (forkhead box P3)
